# PPARgamma:RXRalpha

Organism: Homo sapiens
Source: Harmonizome dataset MotifMap Predicted Transcription Factor Targets
Set type: transcription factor
Association: target gene-transcription factor associations predicted using known transcription factor binding site motifs
Measurement: association by computational motif search

Genes (103):
ADGRA2 AKAP4 APOM ARHGAP45 ATF7IP ATOSB CCDC102A CENATAC CFB CHMP4B CNOT9 CORO1A CSNK2B CSRNP3 DAB1 DDA1 DDX41 DENND1B DNAI1 DSCC1 EBF3 ESRRA FAM170A FBLN1 FCN3
FDX2 FGF14-AS2 FOXK1 FRY GBF1 GOLGA4 HSD17B8 KHDC4 KMT5A L1CAM LASP1 LAT LGALS2 LTBR MAP4K2 MIR1231 MIR130B MIR5193 MMRN1 MYBPH NAAA NDUFAF6 NFATC4 NFKBID NR2E1
NR2F2 NTRK3-AS1 PAK4 PAX7 PCNX3 PHACTR2 PNKD PPM1G PRDM16 PRKCD PRRX2 PRSS8 RAB11FIP4 RBMX RELT RIPPLY1 RNF220 RPL27 RPL34 RPS6KA1 RREB1 RXRB SEC24C SELENOI SIRT2
SKIC2 SLC25A25 SLC39A5 SMYD5 SNORA37 SNORD41 SOD2 SON SPEG STK11 STK32B SYNGR4 SYT14 TAOK2 TBC1D22A TNNC1 TOMM40 TP53 TPM2 TRIP10 TROAP TXNRD2 UBE2K USP37 VARS1
WDR7 ZBTB40 ZSWIM1
